Organism: Homo sapiens
Source: Enrichr library HuBMAP ASCTplusB augmented 2022
Set type: marker genes of a cell type
Resource: https://hubmapconsortium.github.io/ccf-asct-reporter/

Genes (102):
NRG3 CCKBR CCDC85A FUT9 YPEL4 CNTN4 UNC79 LRRC3B GABRB2 SYN2 KCNK12 SLC6A1 CDH10 VSTM2B ARFGEF3 ATP8A1 CTNNA2 ADCY2 HAPLN2 CACNA1I VWC2 CNTN2 CNTN3 RASGRF1 CRTAC1
RGS7BP NEBL MTMR7 NRXN1 LMTK1 REPS2 KLHL3 SHISA6 CA10 FAM135B UNC13C TPPP OPCML GRM5 TPTE2P1 TNR GRIA4 GRM3 SH3GL3 SCG3 ACSL6 SPHKAP KNDC1 LGI4 MYRIP
HPCAL4 TMEM132C SYT9 TCEAL2 WSCD2 SGSM1 RIMS1 CTNNA3 OTUD7A DLG2 CALN1 LOC105379064 ATP8A2 HPSE2 TMEM229A SHISA7 KIF1A HS6ST3 TCEAL5 KCNJ9 CADM2 CDH20 BSN GABRG1 PHACTR3
LGI1 JPH3 SLC1A2 LRRTM1 PSD2 PLCL1 SLC8A2 PPP1R16B PPP2R2C SCN2B ABCC8 CNTN1 NKAIN2 PREX2 HMGCLL1 TTBK1 SPOCK3 PAIP2B ATP1A2 CADM3 ASIC2 KLHL32 PHF24 ATP13A4 UBXN10
KCTD8 CNTNAP4

Gene list: Inh L1-2 VIP WNT4 - Brain
